Organism: Caenorhabditis elegans
Source: WormEnrichr library GO Biological Process AutoRIF
Set type: genes linked to the term through PubMed papers that mention both

Genes (159):
marc-6, nduf-2.2, daf-2, rme-2, unc-6, daf-28, asna-1, rad-8, M57.2, hsp-6, glr-1, apl-1, smg-6, algn-8, jamp-1, cnx-1, pink-1, ntp-1, cyc-1, mogs-1, hsp-3, lin-13, gst-35, aak-2, icd-1,
glr-2, sod-2, dlk-1, mig-14, haf-1, ucr-11, pek-1, ced-1, tald-1, abf-2, fil-2, fmo-2, maf-1, nipi-3, isp-1, mev-1, ced-4, ruvb-2, rnf-1, clk-1, pdi-3, ifb-2, rnf-121, daf-12, rsks-1,
ero-1, miro-1, dma-1, daf-16, hsp-4, sca-1, egl-19, abu-1, pdi-2, pdk-1, lig-4, K07C5.2, F46C5.9, abu-14, hsp-60, xpb-1, uggt-1, hsp-16.1, abu-11, rict-1, smo-1, lrr-1, nlp-29, hsf-1, atf-4,
mig-23, chc-1, jmjd-3.1, daf-15, dyn-1, flp-2, C09F5.1, kin-18, octr-1, tax-2, crt-1, djr-1.1, cox-5B, dve-1, slc-25A37, pdr-1, hsp-70, npr-28, rps-3A, gas-1, daf-7, sel-1, act-5, slcr-46.3, smg-4,
mrpl-36, uggt-2, nhr-57, ubq-1, sek-3, enpl-1, glr-5, clpp-1, apy-1, gfat-1, kgb-1, mdt-15, eif-3.J, atp-2, atf-6, rnst-2, ubql-1, hif-1, abu-15, alfa-1, hpl-2, sel-11, vpr-1, sod-5, ifg-1,
lin-35, sqrd-1, disl-2, exos-3, avr-14, rars-1, unc-60, spg-7, pat-3, gale-1, mafr-1, rtcb-1, gcn-2, skn-1, nduf-7, ins-22, eat-2, skr-5, sir-2.1, uda-1, nuo-6, jmjd-1.2, adh-1, gst-8, pmk-3,
bec-1, nlp-20, xbp-1, hrdl-1, smg-1, lite-1, atfs-1, hlh-30, egl-20

Gene set: response to unfolded protein (GO:0006986)
